Organism: Homo sapiens
Source: Harmonizome dataset GeneRIF Biological Term Annotations
Set type: biological term
Association: gene-biological term associations from literature-supported statements describing functions of genes
Measurement: association by literature curation

Genes (98):
ACE, ADAMTS13, AKR1D1, ALK, APP, APTX, AQP1, ARFGEF2, ATP2C1, BANK1, BCL2, BRCA1, CCR5, CD27, CEACAM5, CENPA, COL6A1, COMT, CYP2A13, DAOA, DAOA-AS1, DBH, DBN1, DNM2, DRD2,
DRD4, DTNBP1, EGFR, ELANE, ERBB2, ETS1, FAS, FEZ1, FGGY, FIP1L1, FLT3, GH1, GRN, GSAP, HFE, HLA-DQA1, HLA-DQB1, HLA-DRB1, HNRNPC, HTR2A, IAPP, IGH, IRS1, ITPR1, JAK2,
KIT, KRAS, KRT19, LGALS1, MAOB, MAP3K1, MAPK1, MAPT, MTTP, MUC2, MUTYH, MYH9, NEUROG1, NEUROG2, NEWENTRY, NHLRC1, NOD2, NOS3, NPPB, NPR1, NRG1, PCNT, PDCD1, PDGFRA, PIP4K2A,
POU5F1, PRKN, PSEN1, PTEN, PTPRCAP, RAF1, RDH12, RGS4, RPGR, RRM2, SCOC, SGCE, SLC12A7, SOD1, SPG11, STAT4, TGFB1, TP53, UGT1A1, UMOD, UNC13A, VPREB1, XPC

Set: homogeneous
